# CAAX-protein geranylgeranyltransferase activity (GO:0004662)

Organism: Homo sapiens
Source: miEAA, GO Annotations indirect mature

microRNAs (28):
- hsa-let-7a-3p
- hsa-let-7b-3p
- hsa-let-7f-1-3p
- hsa-let-7f-2-3p
- hsa-miR-1185-1-3p
- hsa-miR-1185-2-3p
- hsa-miR-124-3p
- hsa-miR-1276
- hsa-miR-16-5p
- hsa-miR-30a-5p
- hsa-miR-30b-5p
- hsa-miR-30c-5p
- hsa-miR-30d-5p
- hsa-miR-30e-5p
- hsa-miR-3614-5p
- hsa-miR-3616-5p
- hsa-miR-4282
- hsa-miR-4789-5p
- hsa-miR-4795-5p
- hsa-miR-4802-3p
- hsa-miR-487a-5p
- hsa-miR-487b-5p
- hsa-miR-573
- hsa-miR-582-3p
- hsa-miR-582-5p
- hsa-miR-591
- hsa-miR-942-3p
- hsa-miR-98-3p
